transcription factor activity, RNA polymerase II distal enhancer sequence-specific binding (GO:0003705)
Caenorhabditis elegans, WormEnrichr library Coexpression Predicted GO Molecular Function 2018

Set type: genes predicted for the term from their co-expression with genes already linked to it

Genes (106):
lipl-7, htz-1, R04B3.2, pmk-3, flh-2, sox-2, unc-130, sms-2, W03F9.4, ceh-16, syd-9, hmg-1.2, mps-2, mdt-9, dhhc-10, lgg-2, sex-1, arf-1, hrpa-2, twf-2, unc-120, daf-19, tth-1, cdt-1, mdt-18,
unc-97, pat-9, lsy-22, scpl-3, W05H12.2, mec-8, T10B5.4, nuaf-6, hlh-14, lin-32, dpy-27, C17H11.6, dpy-30, ceh-30, his-72, ttr-52, vps-25, lin-26, erd-2.1, pha-4, unc-3, let-60, inx-2, atf-6, atg-4.1,
mbk-2, cdc-25.2, dhhc-1, ceh-27, lsy-2, alr-1, gldi-4, mig-10, ceh-31, ces-1, Y54G11A.9, cfz-2, lin-39, inx-3, mls-2, ldb-1, cwn-2, sys-1, dsh-1, hlh-2, wts-1, fkb-1, dct-1, exc-4, marc-4,
ceh-34, F14B4.1, mig-2, elof-1, nsy-4, goa-1, ife-4, eya-1, gna-1, sup-12, cst-1, ceh-36, elt-6, F54E7.9, cyd-1, ceh-37, cdc-14, zip-7, C56E6.2, exc-9, ubc-3, pbrm-1, ceh-22, ceh-20, ham-1,
sfrp-1, rabr-1, fox-1, nfyb-1, plr-1, ags-3
